resistance to chemicals: decreased (ethylamine)
Saccharomyces cerevisiae S288C, Saccharomyces Genome Database phenotype annotations

Parent terms: is a resistance to chemicals: decreased

Genes whose perturbation gives this phenotype (60):
- SNF6 (Snf6p): null, homozygous diploid, competitive growth, 2-fold or greater sensitivity to ethylamine treatment based on a fitness defect (FD) score significa PMID:34127714
- RTR1 (RNA polymerase II subunit B1 CTD phosphatase RTR1): null, homozygous diploid, competitive growth, 2-fold or greater sensitivity to ethylamine treatment based on a fitness defect (FD) score significa PMID:34127714
- YJL175W: null, homozygous diploid, competitive growth, 2-fold or greater sensitivity to ethylamine treatment based on a fitness defect (FD) score significa PMID:34127714
- IRC4 (Irc4p): null, homozygous diploid, competitive growth, 2-fold or greater sensitivity to ethylamine treatment based on a fitness defect (FD) score significa PMID:34127714
- SPA2 (Spa2p): null, homozygous diploid, competitive growth, 2-fold or greater sensitivity to ethylamine treatment based on a fitness defect (FD) score significa PMID:34127714
- YLR358C (uncharacterized protein): null, homozygous diploid, competitive growth, 2-fold or greater sensitivity to ethylamine treatment based on a fitness defect (FD) score significa PMID:34127714
- YAP1 (DNA-binding transcription factor YAP1): null, homozygous diploid, competitive growth, 2-fold or greater sensitivity to ethylamine treatment based on a fitness defect (FD) score significa PMID:34127714
- THI2 (Thi2p): null, homozygous diploid, competitive growth, 2-fold or greater sensitivity to ethylamine treatment based on a fitness defect (FD) score significa PMID:34127714
- YBL062W: null, homozygous diploid, competitive growth, 2-fold or greater sensitivity to ethylamine treatment based on a fitness defect (FD) score significa PMID:34127714
- RSC2 (Rsc2p): null, homozygous diploid, competitive growth, 2-fold or greater sensitivity to ethylamine treatment based on a fitness defect (FD) score significa PMID:34127714
- IDP1 (isocitrate dehydrogenase (NADP(+)) IDP1): null, homozygous diploid, competitive growth, 2-fold or greater sensitivity to ethylamine treatment based on a fitness defect (FD) score significa PMID:34127714
- CHS5 (Chs5p): null, homozygous diploid, competitive growth, 2-fold or greater sensitivity to ethylamine treatment based on a fitness defect (FD) score significa PMID:34127714
- SKT5 (Skt5p): null, homozygous diploid, competitive growth, 2-fold or greater sensitivity to ethylamine treatment based on a fitness defect (FD) score significa PMID:34127714
- CHS6 (Chs6p): null, homozygous diploid, competitive growth, 2-fold or greater sensitivity to ethylamine treatment based on a fitness defect (FD) score significa PMID:34127714
- ERG6 (sterol 24-C-methyltransferase): null, homozygous diploid, competitive growth, 2-fold or greater sensitivity to ethylamine treatment based on a fitness defect (FD) score significa PMID:34127714
- YBL083C: null, homozygous diploid, competitive growth, 2-fold or greater sensitivity to ethylamine treatment based on a fitness defect (FD) score significa PMID:34127714
- AIM26 (Aim26p): null, homozygous diploid, competitive growth, 2-fold or greater sensitivity to ethylamine treatment based on a fitness defect (FD) score significa PMID:34127714
- YME1 (i-AAA protease YME1): null, homozygous diploid, competitive growth, 2-fold or greater sensitivity to ethylamine treatment based on a fitness defect (FD) score significa PMID:34127714
- THR1 (homoserine kinase): null, homozygous diploid, competitive growth, 2-fold or greater sensitivity to ethylamine treatment based on a fitness defect (FD) score significa PMID:34127714
- PFA4 (palmitoyltransferase PFA4): null, homozygous diploid, competitive growth, 2-fold or greater sensitivity to ethylamine treatment based on a fitness defect (FD) score significa PMID:34127714
- PSY4 (Psy4p): null, homozygous diploid, competitive growth, 2-fold or greater sensitivity to ethylamine treatment based on a fitness defect (FD) score significa PMID:34127714
- CHS7 (Chs7p): null, homozygous diploid, competitive growth, 2-fold or greater sensitivity to ethylamine treatment based on a fitness defect (FD) score significa PMID:34127714
- YOR331C: null, homozygous diploid, competitive growth, 2-fold or greater sensitivity to ethylamine treatment based on a fitness defect (FD) score significa PMID:34127714
- URE2 (glutathione peroxidase): null, homozygous diploid, competitive growth, 2-fold or greater sensitivity to ethylamine treatment based on a fitness defect (FD) score significa PMID:34127714
- SOD1 (superoxide dismutase SOD1): null, homozygous diploid, competitive growth, 2-fold or greater sensitivity to ethylamine treatment based on a fitness defect (FD) score significa PMID:34127714
- RPE1 (ribulose-phosphate 3-epimerase RPE1): null, homozygous diploid, competitive growth, 2-fold or greater sensitivity to ethylamine treatment based on a fitness defect (FD) score significa PMID:34127714
- DUF1 (Duf1p): null, homozygous diploid, competitive growth, 2-fold or greater sensitivity to ethylamine treatment based on a fitness defect (FD) score significa PMID:34127714
- ELO3 (fatty acid elongase ELO3): null, homozygous diploid, competitive growth, 2-fold or greater sensitivity to ethylamine treatment based on a fitness defect (FD) score significa PMID:34127714
- SNF5 (Snf5p): null, homozygous diploid, competitive growth, 2-fold or greater sensitivity to ethylamine treatment based on a fitness defect (FD) score significa PMID:34127714
- ECM11 (Ecm11p): null, homozygous diploid, competitive growth, 2-fold or greater sensitivity to ethylamine treatment based on a fitness defect (FD) score significa PMID:34127714
- SDT1 (nucleotidase): null, homozygous diploid, competitive growth, 2-fold or greater sensitivity to ethylamine treatment based on a fitness defect (FD) score significa PMID:34127714
- DAL81 (Dal81p): null, homozygous diploid, competitive growth, 2-fold or greater sensitivity to ethylamine treatment based on a fitness defect (FD) score significa PMID:34127714
- CHS3 (chitin synthase CHS3): null, homozygous diploid, competitive growth, 2-fold or greater sensitivity to ethylamine treatment based on a fitness defect (FD) score significa PMID:34127714
- STP1 (Stp1p): null, homozygous diploid, competitive growth, 2-fold or greater sensitivity to ethylamine treatment based on a fitness defect (FD) score significa PMID:34127714
- YDR509W: null, homozygous diploid, competitive growth, 2-fold or greater sensitivity to ethylamine treatment based on a fitness defect (FD) score significa PMID:34127714
- YDL118W: null, homozygous diploid, competitive growth, 2-fold or greater sensitivity to ethylamine treatment based on a fitness defect (FD) score significa PMID:34127714
- RPL34B (60S ribosomal protein eL34 RPL34B): null, homozygous diploid, competitive growth, 2-fold or greater sensitivity to ethylamine treatment based on a fitness defect (FD) score significa PMID:34127714
- CDC26 (anaphase promoting complex subunit CDC26): null, homozygous diploid, competitive growth, 2-fold or greater sensitivity to ethylamine treatment based on a fitness defect (FD) score significa PMID:34127714
- GAS1 (1,3-beta-glucanosyltransferase GAS1): null, homozygous diploid, competitive growth, 2-fold or greater sensitivity to ethylamine treatment based on a fitness defect (FD) score significa PMID:34127714
- SIF2 (Sif2p): null, homozygous diploid, competitive growth, 2-fold or greater sensitivity to ethylamine treatment based on a fitness defect (FD) score significa PMID:34127714
- ARG3 (ornithine carbamoyltransferase): null, homozygous diploid, competitive growth, 2-fold or greater sensitivity to ethylamine treatment based on a fitness defect (FD) score significa PMID:34127714
- ERD1 (Erd1p): null, homozygous diploid, competitive growth, 2-fold or greater sensitivity to ethylamine treatment based on a fitness defect (FD) score significa PMID:34127714
- CGI121 (Cgi121p): null, homozygous diploid, competitive growth, 2-fold or greater sensitivity to ethylamine treatment based on a fitness defect (FD) score significa PMID:34127714
- RGP1 (Rgp1p): null, homozygous diploid, competitive growth, 2-fold or greater sensitivity to ethylamine treatment based on a fitness defect (FD) score significa PMID:34127714
- POR1 (porin POR1): null, homozygous diploid, competitive growth, 2-fold or greater sensitivity to ethylamine treatment based on a fitness defect (FD) score significa PMID:34127714
- MCR1 (cytochrome-b5 reductase): null, homozygous diploid, competitive growth, 2-fold or greater sensitivity to ethylamine treatment based on a fitness defect (FD) score significa PMID:34127714
- SLT2 (mitogen-activated serine/threonine-protein kinase SLT2): null, homozygous diploid, competitive growth, 2-fold or greater sensitivity to ethylamine treatment based on a fitness defect (FD) score significa PMID:34127714
- YJL120W: null, homozygous diploid, competitive growth, 2-fold or greater sensitivity to ethylamine treatment based on a fitness defect (FD) score significa PMID:34127714
- GFD2 (Gfd2p): null, homozygous diploid, competitive growth, 2-fold or greater sensitivity to ethylamine treatment based on a fitness defect (FD) score significa PMID:34127714
- CCW12 (Ccw12p): null, homozygous diploid, competitive growth, 2-fold or greater sensitivity to ethylamine treatment based on a fitness defect (FD) score significa PMID:34127714
- ACB1 (long-chain fatty acid transporter ACB1): null, homozygous diploid, competitive growth, 2-fold or greater sensitivity to ethylamine treatment based on a fitness defect (FD) score significa PMID:34127714
- PRS3 (ribose phosphate diphosphokinase subunit PRS3): null, homozygous diploid, competitive growth, 2-fold or greater sensitivity to ethylamine treatment based on a fitness defect (FD) score significa PMID:34127714
- HOM2 (aspartate-semialdehyde dehydrogenase): null, homozygous diploid, competitive growth, 2-fold or greater sensitivity to ethylamine treatment based on a fitness defect (FD) score significa PMID:34127714
- SKN7 (kinase-regulated stress-responsive transcription factor SKN7): null, homozygous diploid, competitive growth, 2-fold or greater sensitivity to ethylamine treatment based on a fitness defect (FD) score significa PMID:34127714
- BCK1 (mitogen-activated protein kinase kinase kinase BCK1): null, homozygous diploid, competitive growth, 2-fold or greater sensitivity to ethylamine treatment based on a fitness defect (FD) score significa PMID:34127714
- VAN1 (Van1p): null, homozygous diploid, competitive growth, 2-fold or greater sensitivity to ethylamine treatment based on a fitness defect (FD) score significa PMID:34127714
- YLR111W (uncharacterized protein): null, homozygous diploid, competitive growth, 2-fold or greater sensitivity to ethylamine treatment based on a fitness defect (FD) score significa PMID:34127714
- BTS1 (farnesyltranstransferase): null, homozygous diploid, competitive growth, 2-fold or greater sensitivity to ethylamine treatment based on a fitness defect (FD) score significa PMID:34127714
- FPS1 (Fps1p): null, homozygous diploid, competitive growth, 2-fold or greater sensitivity to ethylamine treatment based on a fitness defect (FD) score significa PMID:34127714
- VMA2 (H(+)-transporting V1 sector ATPase subunit B): null, homozygous diploid, competitive growth, 2-fold or greater sensitivity to ethylamine treatment based on a fitness defect (FD) score significa PMID:34127714
